Organism: Homo sapiens
Source: MSigDB 2026.2.Hs, GO biological process

Members (558):
ABCC6, ABCG2, ABHD14B, ACACA, ACACB, ACAT1, ACLY, ACMSD, ACO1, ACOT1, ACOT11, ACOT12, ACOT2, ACOT4, ACOT6, ACOT7, ACOT8, ACOT9, ACP3, ACSBG1, ACSBG2, ACSF2, ACSF3, ACSL1, ACSL3,
ACSL4, ACSL5, ACSL6, ACSM1, ACSM2A, ACSM2B, ACSM3, ACSM4, ACSM5, ACSM6, ACSS1, ACSS2, ACTN3, ADA, ADA2, ADCY1, ADCY10, ADCY2, ADCY3, ADCY4, ADCY5, ADCY6, ADCY7, ADCY8, ADCY9,
ADCYAP1R1, ADI1, ADK, ADNP, ADPGK, ADSL, ADSS1, ADSS2, AFMID, AHCY, AHCYL1, AHCYL2, AK1, AK2, AK3, AK4, AK5, ALDH1L1, ALDH1L2, ALDOA, ALDOB, ALDOC, AMPD1, AMPD2, AMPD3,
ANTKMT, APIP, APP, APRT, ARL2, ARNT, ASPDH, ATIC, ATP1A2, ATP1B1, ATP5F1A, ATP5F1B, ATP5F1C, ATP5F1D, ATP5F1E, ATP5F1EP2, ATP5IF1, ATP5MC1, ATP5MC2, ATP5MC3, ATP5ME, ATP5MF, ATP5MG, ATP5MGL, ATP5MJ,
ATP5MK, ATP5PB, ATP5PD, ATP5PF, ATP5PO, ATP6V0C, ATP6V1A, ATP6V1B1, ATP6V1B2, ATPSCKMT, BAAT, BAD, BCKDHA, BCKDHB, BCKDK, BEND3, BLOC1S6, BPGM, BPNT1, CARD11, CARMIL1, CARTPT, CASK, CBFA2T3, CBR4,
CLPX, COASY, COX11, CROT, CTNS, DBT, DCAKD, DCK, DERA, DGAT1, DGAT2, DGUOK, DIP2A, DLAT, DLD, DLG1, DLG2, DLST, DNAJC30, DNM1L, DNPH1, DPYD, EDNRB, EFL1, EIF6,
ELOVL1, ELOVL2, ELOVL3, ELOVL4, ELOVL5, ELOVL6, ELOVL7, ENO1, ENO2, ENO3, ENO4, ENOPH1, ENPP1, ENPP3, ENPP4, ENSG00000293349, ENTPD1, ENTPD4, ENTPD7, EP300, EPHA2, FAR1, FAR2, FASN, FBP1,
FHIT, FIGNL1, FIS1, FITM2, FLCN, FMO2, FOXK1, FOXK2, G6PD, GAPDH, GAPDHS, GART, GCDH, GCK, GCKR, GDA, GIMAP7, GIT1, GLYAT, GMPR, GMPR2, GMPS, GNAI3, GNAT1, GNMT,
GOT1, GOT2, GPAT4, GPD1L, GPD2, GPI, GTPBP1, GUCA1A, GUCA1ANB-GUCA1A, GUCA2B, GUCY1A1, GUCY1A2, GUCY1B1, GUCY2C, GUCY2D, GUCY2F, GUK1, H6PD, HAAO, HACD1, HACD2, HDAC4, HIF1A, HINT1, HK1,
HK2, HK3, HKDC1, HMGCR, HMGCS1, HMGCS2, HNF1A, HPRT1, HSD17B12, HSD17B4, HSPA1A, HSPA1B, HSPA8, HTD2, IDH1, IDH2, IDO1, IDO2, IFNG, IGF1, IL4, IMPDH1, IMPDH2, INS, INSR,
JMJD8, KMO, KYNU, LACC1, LDHA, LDHB, LDHC, LRRK2, MACROD1, MACROD2, MACROH2A1, MAGI3, MAP2K1, MAPDA, MCCC2, MCEE, MDH1, MDH1B, MDH2, ME1, ME2, MFN1, MIMS2, MIR675, MLST8,
MLXIPL, MLYCD, MMUT, MPP1, MRI1, MT-ATP6, MT-ATP8, MT-ND1, MT-ND2, MT-ND3, MT-ND4, MT-ND4L, MT-ND5, MT-ND6, MTAP, MTHFD1, MTOR, MTRR, MVD, MVK, MYH3, MYH4, MYH6, MYH7, MYH8,
NADK, NADK2, NADSYN1, NAMPT, NAPRT, NCOR1, NDUFA1, NDUFA10, NDUFA11, NDUFA12, NDUFA13, NDUFA2, NDUFA3, NDUFA5, NDUFA6, NDUFA7, NDUFA8, NDUFA9, NDUFAB1, NDUFB1, NDUFB10, NDUFB11, NDUFB2, NDUFB3, NDUFB4,
NDUFB5, NDUFB6, NDUFB7, NDUFB8, NDUFB9, NDUFC1, NDUFC2, NDUFS1, NDUFS2, NDUFS3, NDUFS4, NDUFS5, NDUFS6, NDUFS7, NDUFS8, NDUFV1, NDUFV2, NDUFV3, NME1, NME2, NME3, NME4, NME5, NME6, NME7,
NME9, NMNAT1, NMNAT2, NMNAT3, NMRK1, NMRK2, NNMT, NNT, NOCT, NOX1, NPPA, NPPB, NPPC, NPR1, NPR2, NT5C, NT5C1A, NT5C1B, NT5C2, NT5DC4, NT5E, NT5M, NTSR1, NUDT1, NUDT12,
NUDT15, NUDT16, NUDT17, NUDT18, NUDT19, NUDT2, NUDT5, NUDT7, NUDT8, NUPR1, OARD1, OGDH, OGT, OLA1, OPA1, OXSM, P2RX7, PAICS, PANK1, PANK2, PANK3, PANK4, PAPSS1, PAPSS2, PARG,
PARP1, PARP14, PC, PCCA, PDE10A, PDE1A, PDE2A, PDE4A, PDE4B, PDE4C, PDE4D, PDE5A, PDE7A, PDE7B, PDE8A, PDE8B, PDE9A, PDHA1, PDHA2, PDHB, PDHX, PDK1, PDK2, PDK3, PDK4,
PDP1, PDPR, PFAS, PFKFB1, PFKFB2, PFKFB3, PFKFB4, PFKL, PFKM, PFKP, PGAM1, PGAM2, PGAM4, PGD, PGK1, PGK2, PGLS, PGM1, PGM2, PID1, PINK1, PKLR, PKM, PMVK, PNP,
PPARA, PPAT, PPCDC, PPCS, PPP2CA, PPT1, PPT2, PRKAA1, PRKAA2, PRKACA, PRKAG1, PRKAG2, PRKAG3, PRKN, PRPS1, PRPS1L1, PRPS2, PRPSAP1, PRPSAP2, PRTFDC1, PRXL2C, PSEN1, PTH, PTHLH, QNG1,
QPRT, RAB23, RAN, RBKS, RD3, RHOQ, RPE, RPEL1, RPIA, RPTOR, RUNDC3A, SAMHD1, SARM1, SDHA, SDHB, SDHC, SDHD, SHMT1, SHPK, SIRT4, SIRT6, SLC16A9, SLC17A1, SLC17A3, SLC22A11,
SLC22A12, SLC22A13, SLC25A11, SLC25A12, SLC25A13, SLC25A18, SLC25A22, SLC27A2, SLC2A6, SLC2A9, SLC4A4, SLC4A7, SPHK2, SRC, STAT3, STING1, STOML2, SUCLA2, SUCLG1, SUCLG2, SULT1A1, SULT1A2, SULT1A3, SULT1A4, SULT1B1,
SULT1C3, SULT1C4, SULT1E1, SULT2A1, SULT2B1, TAFAZZIN, TALDO1, TECR, TGFB1, THEM5, TIGAR, TJP2, TK2, TKT, TMSB4X, TP53, TPI1, TPK1, TPST1, TPST2, TREM2, TRIM63, TSPO, TTR, UCHL1,
UCP2, URAD, VCP, VNN1, VPS9D1, XDH, ZBTB20, ZBTB7A

Gene set: GOBP_PURINE_CONTAINING_COMPOUND_METABOLIC_PROCESS
purine-containing compound metabolic process
Exact source: GO:0072521
